# NSC99445

Organism: Homo sapiens
Source: DSigDB
Evidence: text mining of abstracts

Genes named with it (1):
- TLR3 (toll like receptor 3): PMID 20167870, 20167870, 21540291, 20181884, 23043942, 21493895
